autosomal recessive congenital ichthyosis 13
Xenopus tropicalis, Alliance of Genome Resources disease annotations

An autosomal recessive congenital ichthyosis that is characterized by abnormal skin scaling over the whole body and that has material basis in  homozygous mutation in the SDR9C7 gene on chromosome 12q13.3.

Identifier: DOID:0080257
Synonyms: ARCI13; SDR9C7-RELATED CONDITION
Parent terms: is a autosomal recessive congenital ichthyosis
Evidence codes: IEA electronic annotation

Associated genes (7):
- rdh7.2 (retinol dehydrogenase 7, gene 2): implicated via orthology, IEA based on SDR9C7 (Hsa)
- LOC100498066 (retinol dehydrogenase 7): implicated via orthology, IEA based on SDR9C7 (Hsa), Sdr9c7 (Mmu)
- rdh16.3 (retinol dehydrogenase 16 gene 3): implicated via orthology, IEA based on SDR9C7 (Hsa)
- hsd17b6 (hydroxysteroid (17-beta) dehydrogenase 6): implicated via orthology, IEA based on SDR9C7 (Hsa), Sdr9c7 (Mmu)
- rdh16.2 (retinol dehydrogenase 16 gene 2): implicated via orthology, IEA based on SDR9C7 (Hsa), Sdr9c7 (Mmu)
- rdh7 (retinol dehydrogenase 7): implicated via orthology, IEA based on SDR9C7 (Hsa), Sdr9c7 (Mmu)
- LOC100498221 (17-beta-hydroxysteroid dehydrogenase type 6): implicated via orthology, IEA based on SDR9C7 (Hsa), Sdr9c7 (Mmu)
